Disease: dilated cardiomyopathy 1P
Species: Danio rerio
Database: Alliance of Genome Resources disease annotations
Description: A dilated cardiomyopathy that has material basis in mutation in the PLN gene on chromosome 6q22.
Identifier: DOID:0110439
Synonyms: CMD1P
Parent terms: is a monogenic disease; is a dilated cardiomyopathy
Evidence codes: IEA electronic annotation

Associated genes (1):
- pln1 (phospholamban 1): implicated via orthology, IEA based on PLN (Hsa)
